Fibromatosis, Aggressive
Homo sapiens, Harmonizome dataset CTD Gene-Disease Associations

Link: http://ctdbase.org/detail.go?type=disease&acc=MESH:D018222
Set type: disease
Association: gene-disease associations by manual literature curation
Measurement: association by literature curation

Genes (7):
TNF, APC, BIRC5, CHUK, MAPK3, MAPK1, CASP8
